# hsa-miR-3199

Organism: Homo sapiens
Source: Harmonizome dataset TargetScan Predicted Nonconserved microRNA Targets
Set type: microRNA
Association: target gene-microRNA associations predicted using nonconserved miRNA seed sequences
Measurement: association by computational motif search

Genes (474):
ZNF510, THEM5, MTMR11, PPP4R4, ZMYM1, SYNPO2L, COX15, BMI1, DPF3, CDK3, POGLUT1, DBNDD1, COMMD3-BMI1, USP35, SPSB4, APOL2, APOL1, ZNF177, SULT1C2, KRT72, NKAIN4, ZNF559-ZNF177, RFX2, RRAS2, EPHX3,
B3GALT1, TMEM200A, FHL2, SLC6A17, SYNE3, TRIM44, FBXO25, CNGA3, HSD17B3, TBC1D3, PLXNA3, RAB26, PCARE, MPP2, RAB23, ATRX, KIAA0319L, TBC1D3H, VASN, ARID5B, ZNF689, RIPOR2, C7, AP4M1, FAM76B,
CEP63, GPX6, IL20, IYD, ZNF865, CD4, DNAJC5G, LRRC58, FNDC1, IPO7, CNR2, PAPPA2, GP1BA, ZNF251, CERS5, RAB42, CLSTN1, IL2RA, ZNF169, KIAA1755, KLHL6, FAM228A, STXBP5, CHN2, TSHR,
PCK2, GAB2, PRKCE, DENND5A, LVRN, LPO, ERBB3, TXNDC5, PERP, LAT, RHBDD1, ACTN4, SLC25A20, KRT80, EML6, MAP4, ADAM33, RCAN2, KRT6B, UFSP2, DOK6, CRIP3, PATZ1, TAL1, MASP1,
THBS3, FAM86B1, PML, CD28, TSSK1B, CD27, NEK3, CMPK2, ZBTB5, RAP1GAP2, GLI1, GEMIN8, MCCC2, VPS37B, SLC35F2, SIRPB2, BOD1, CCDC102A, KRTAP17-1, BPIFB4, GPSM3, GRB2, CHIT1, RASGRP4, LMOD1,
FAM86C1P, PPIA, CHST15, ENTR1, ISYNA1, KATNIP, STOML1, PIP5K1C, MCC, ARHGEF7, MEGF6, DDX46, P2RY2, USP37, SMAGP, MVK, TMEM59L, PLIN4, LINC03040, TMEM220, KAT14, SLC39A4, KCNK16, PPP1R11, SPRING1,
FAM153CP, GRIP1, SRSF3, TMEM127, HNF4A, ZBED8L, INTS9, TRPM4, C5orf22, CLPB, NFATC2IP, CS, ABTB1, NUCB1, AKAIN1, IP6K2, L3MBTL4, FAM157B, FAM157A, ENTPD6, ADCY9, ZDHHC23, SV2B, GLI2, ACAD10,
SGSM2, SLC15A3, AIFM3, TIMCC, C19orf84, ARHGAP29, SHMT1, TRIM8, UBE2Q1, CNNM1, ABLIM2, MRC2, BCL2L11, RNF187, DHCR7, SRPK2, TRIM4, MGRN1, ATG4B, MGST3, SH2D4A, PRUNE1, XRCC3, TRPC4AP, TEKT4P2,
RALGDS, CEND1, RANBP3, NEURL1, CWF19L1, ZFYVE19, CCDC117, RPS5, DENR, ADRA2B, SPATA6L, ARRDC4, LGI2, TAC1, PRLR, ERLIN1, ISY1, SLC22A12, NTN1, RNF207, LGALS9, ABCG4, SCRN1, FYB1, SLC39A1,
VAMP1, FAM153A, PIANP, ABHD15, SCNM1, SYVN1, GATC, IGDCC4, TGIF2LX, PAPPA, TKT, C1orf116, FKBP6, ZNF589, GPR45, TNFAIP8L2-SCNM1, MTR, DHRS3, STARD7, TIGAR, GALK1, BTBD8, ANKRD23, IPO11, RFT1,
CPLX2, KIAA0040, EGR1, CTSD, CRMP1, COX19, CCNI2, IFNW1, SYNGR3, SNAPIN, PDCD2, HTR4, GTF3C4, SLC41A1, FAM217A, TMEM259, MIP, GTF2F1, RCN3, NRG3, TMEM67, LECT2, ENSA, POLQ, C2CD4A,
CACNB1, HECW1, CTBP2, NOC2L, PDCD10, SLC16A2, KATNAL2, CLDN19, MEGF11, NKD1, TOP3A, REEP6, NELFCD, GLE1, IL12B, E2F7, EPS8L3, VPS13B, PPFIA4, MMAB, FAF2, TGIF2LY, EIF2B3, ZNF541, PAK6-AS1,
OR7D2, CACNB3, CLCN3, MLH3, FEZ1, TNS4, DUOX2, RGMA, KIAA0930, HEYL, GAK, MLX, GPX2, PDE6G, INCENP, ZCCHC4, PTOV1, NQO1, SYT2, FAM234B, CAPN15, CYP7A1, NIP7, CNTFR, RAC2,
CTDSPL2, RET, AFF2, GCOM1, RNF157, POLR2M, RRP1B, MTPAP, PDE3B, PAK6, FGFBP1, PATE4, LPIN3, HPS1, ACOT8, PCLO, PLEKHG5, DPP10, ACVRL1, ANGPTL1, ARHGAP28, C10orf90, SNPH, CTSC, LCN10,
PAGR1, SERPINB7, PFKFB2, TPD52L1, AOC2, FSHB, UNC45B, TFAP2B, PCDH19, CEACAM19, BATF2, SLC46A2, PNMA3, GARNL3, DBF4B, BMERB1, C11orf68, VANGL1, XPR1, ARFGEF1, SMAD7, TPP1, CHMP6, HAP1, SSRP1,
APBA1, GAB3, DHODH, SLC8A2, HK2, CFAP221, SATB2, RPAP2, ZNF546, LIME1, FMN2, SLC39A3, SHISA9, GPR4, SQSTM1, THAP5, MRI1, LAPTM5, SCN2A, HELZ, FCHO2, SENP1, PLEKHM3, ZSCAN29, TMEM255A,
BFSP2, CCDC9B, OTUD7B, SPTY2D1, TBPL1, ARHGAP42, PITPNA, BPNT2, MAP3K13, GYPA, FOXJ2, FOXE1, FLVCR1, AP2A2, ZNF443, CRHR1, KRT17, COL5A1, MPL, PRKN, CD19, SLC25A44, DENND2B, ORC6, CAP1,
CD2BP2, KCNQ1, ZNF799, CCNQP1, KLHL18, MYO1E, CDK5R2, DUSP4, C1QL4, M6PR, SLC6A7, TRAF7, HOXB9, FCHSD2, CXCL16, CRY2, LPIN2, RAB3GAP2, MCFD2, KRT39, HIRA, UCK2, KLK10, RANGAP1, PRR29,
SUMO1, STK36, POLR1H, BICD2, AP2M1, PPP2R5B, SLC43A1, ACTR3, HYDIN, NKX3-2, RNASEL, CCDC97, GNL3L, AAR2, KAZALD1, PTTG1IP, SET, WIPF3, NUP58, MTRR, GNB1, IL18BP, G6PC2, ASB15

Link: http://www.targetscan.org/cgi-bin/targetscan/vert_70/targetscan.cgi?mirg=hsa-miR-3199
